DisGeNET
Organism: Homo sapiens
Source: Enrichr
Each entry lists genes associated with a disease.

Skin Wrinkling: LMNA, KCNJ6, EFEMP2, PIK3R1, ELN, ALDH18A1, TALDO1, FBLN5
Skin appendage adenoma: NCOA2, TKTL1, PLAG1, MAML2, TMEM207, TFF3, TP53
Skin nodule: ITGB2, RET, COL7A1, TNFRSF8, BRAF, ITGAM, NME1
Sleep Disorders, Circadian Rhythm: AANAT, BHLHE40, CRY1, NFIL3, RORC
Sleep-Related Neurogenic Tachypnea: CHRNB2, IL1B, POMC, CHRNA4, HTR7, BHLHE41, SLC6A3
Sleep-wake cycle disturbance: PER2, UBE3A, APOE, PSEN2, DHCR7
Slipped Capital Femoral Epiphyses: RET, SBDS, PCNT, GH1, RSPRY1
Slow channel syndrome: ACHE, CHRNA1, CHRNE, DBNL, PLEC, CST7, COLQ
Small anterior fontanelle: MYCN, RNU4ATAC, HYMAI, ORC1, PLAGL1, ATR
Small cell carcinoma of esophagus: PAK1, PARP1, PTEN, BRCA2, LGR5
Small cell osteosarcoma: CREB3L1, FUS, SPARC, SATB2, EWSR1, DUX4, TP53, CD99
Small cerebral cortex: ASPM, CPAP, CDK5RAP2, TCF4, ZNF335, MCPH1
Small intestine carcinoma: UGT1A1, CTNNB1, ERBB2, MRC1, MSH2
Small penis: CILK1, SAMD9, SMCHD1, SIN3A, OPHN1, TACR3, GATA4
Small placenta: LMNA, DOK7, RAPSN, IGF1, MUSK, PHGDH, ZMPSTE24
Small thenar eminence: SALL4, FGF10, FGFR3, HOXA13, FGFR2
Small vessel vasculitis: CTLA4, MPO, LINC01193, PRTN3, DNASE1L3, MBL2, MMP11, WG
Snoring: GSN, REM1, PLCB4, TNF, GPR101, GH1, AHDC1, GNAI3
Snowflake vitreoretinal degeneration: GIGYF2, IL1RN, KCNJ13, KCNA3, NEFL
Social Anhedonia: ARRB1, CHPT1, VGF, CRMP1, DISC1, DHDDS
Social Communication Disorder: MED12, CNTNAP2, SLC6A8, GABRA5, SMARCA2, SHANK3
Solitary scalp defect: LETM1, NELFA, NSD2, ALX4, MSX2, UBR1, DLL4
Soluble Transferrin Receptor Measurement: TMPRSS6, APOA1-AS, SIDT2, SIK3, PCSK7, PAFAH1B2
Somatic mosaicism: NRAS, SLC35A2, SMO, FGFR1, GNAS, HRAS, KRAS, ADA
Somatization: TPH1, BDNF, TAL1, HTR2A, KRT7, SCLY, COMT, SLC6A4
Somatostatinoma: EPAS1, SST, IFNG, SSTR2, SSTR5
Somatotrophinoma, Familial: NTRK3, AIP, PRL, GNAS, GPR101, ETV6, GH1
Sore Throat: CNOT1, HLA-C, TNF, SMN2, SFI1, CYP2C19
Southeast Asian ovalocytosis: GYPC, COL11A2, PARP1, SLC4A1, CD58, OSGEP
Sparse bone trabeculae: SLC34A3, CYP27B1, VDR, CLCN5, CYP2R1
Spastic Paraplegia Type 7: AFG3L2, APP, FXN, SPG7, AAAS
Spastic paraplegia 17: SPAST, SPG38, GARS1, AGPAT2, BSCL2
Spastic paraplegia 4, autosomal dominant: SPAST, HSP90B2P, SLC30A6, ATL1, NIPA1, SPG16, DPY30, IFT122
Spastic paraplegia type 5A, recessive: HSP90B2P, SFXN1, DDHD1, CYP7B1, SPG14, FARS2, NT5C2, SPG11
Specific granule deficiency: SMARCD2, EBP, CEBPE, GFI1, HP, MPO, LTF, ELANE
Speech Sound Disorders: DYX5, NRN1, APOE, PRKCB, KIAA0319
Speech and language disorder: FOXP1, CALCR, SLC6A8, CALR, FOXP2
Spherocytosis: SPTA1, EPB42, SLC4A1, ANK1, SPTB
Sphingolipidoses: BECN1, PSAP, SH2D1A, OGA, NPC1
Spina Bifida, Folate-Sensitive: VANGL2, MTHFD1, MTHFD1L, LRP6, MTHFR, PAX3
